MEN1 (Homo sapiens): relations recorded in curated interaction databases

MEN1 interacts with AATF (BioGRID) [PMID 35850772]; ABCF2 (BioGRID) [PMID 35850772]; ABT1 (BioGRID) [PMID 35850772]; ACIN1 (BioGRID) [PMID 35850772]; ACTL6A (BioGRID) [PMID 35850772]; ACTR1A (BioGRID) [PMID 35850772]; ACTR1B (BioGRID) [PMID 35850772]; ADAR (BioGRID) [PMID 35850772]; AFDN (BioGRID) [PMID 16239140]; AFG2A (BioGRID) [PMID 35850772]; AGK (BioGRID) [PMID 35850772]; AHCTF1 (BioGRID) [PMID 35850772]; AHDC1 (BioGRID) [PMID 35850772]; AIMP2 (BioGRID) [PMID 35850772]; AKAP8 (BioGRID) [PMID 35850772]; AKAP8L (BioGRID) [PMID 35850772]; ALDH18A1 (BioGRID) [PMID 35850772]; ANKRD17 (BioGRID) [PMID 35850772]; ANLN (BioGRID) [PMID 22939629]; APEX1 (BioGRID) [PMID 28986522]; AQR (BioGRID) [PMID 35850772]; ARHGAP5 (BioGRID) [PMID 35850772]; ARHGEF17 (BioGRID) [PMID 23508102]; ARID2 (BioGRID) [PMID 35850772]; ASH2L (IntAct/DIP/BioGRID/HPRD) [PMID 14992727, 15199122, 17050672, 23508102, 23995757, 24981860 and 2 more].
MEN1 interacts with ASPH (BioGRID) [PMID 35850772]; ATAD2 (BioGRID) [PMID 35850772]; ATAD3A (BioGRID) [PMID 35850772]; ATAD3B (BioGRID) [PMID 35850772]; ATF1 (BIND/BioGRID) [PMID 15806162, 35850772]; ATF2 (BIND/BioGRID) [PMID 15546613, 23508102]; ATF3 (BioGRID) [PMID 23508102]; ATF7 (BioGRID) [PMID 23508102]; ATN1 (BioGRID) [PMID 24981860]; ATP2A2 (BioGRID) [PMID 35850772]; ATP5F1B (BioGRID) [PMID 35850772]; ATRX (BioGRID) [PMID 27872097]; ATXN10 (BioGRID) [PMID 35850772]; AURKB (BioGRID) [PMID 35850772]; B2M (BioGRID) [PMID 35850772]; BAG2 (BioGRID) [PMID 23508102, 35850772]; BATF (BioGRID) [PMID 23508102]; BAZ1A (BioGRID) [PMID 35850772]; BAZ1B (BioGRID) [PMID 35850772]; BCAS2 (BioGRID) [PMID 35850772]; BCCIP (BioGRID) [PMID 35850772]; BCL3 (BIND) [PMID 15829968]; BCLAF1 (BioGRID) [PMID 35850772]; BMS1 (BioGRID) [PMID 35850772]; BOD1L1 (BioGRID) [PMID 24981860].
MEN1 interacts with BOP1 (BioGRID) [PMID 35850772]; BRPF1 (BioGRID) [PMID 35850772]; BUB3 (BioGRID) [PMID 24981860, 35850772]; C11orf98 (BioGRID) [PMID 35850772]; C12orf43 (BioGRID) [PMID 35850772]; C1D (BioGRID) [PMID 35850772]; C1QBP (BioGRID) [PMID 35850772]; C1orf35 (BioGRID) [PMID 35850772]; C4A (BioGRID) [PMID 35850772]; C7orf50 (BioGRID) [PMID 35850772]; CAPRIN1 (BioGRID) [PMID 35850772]; CAPZA1 (BioGRID) [PMID 35850772]; CAPZA2 (BioGRID) [PMID 35850772]; CAVIN1 (BioGRID) [PMID 35850772]; CAVIN2 (BioGRID) [PMID 35850772]; CBFA2T2 (BioGRID) [PMID 35850772]; CBLB (BioGRID) [PMID 35850772]; CBX3 (BioGRID) [PMID 35850772]; CCDC12 (BioGRID) [PMID 35850772]; CCDC137 (BioGRID) [PMID 35850772]; CCDC86 (BioGRID) [PMID 35850772]; CCNK (BioGRID) [PMID 35850772]; CCNT1 (BioGRID) [PMID 35850772]; CCPG1 (BioGRID) [PMID 35850772]; CD226 (BioGRID) [PMID 33961781].
MEN1 interacts with CD2BP2 (BioGRID) [PMID 35850772]; CDC16 (BioGRID) [PMID 23508102]; CDC23 (BioGRID) [PMID 23508102]; CDC42BPA (BioGRID) [PMID 35850772]; CDCA7L (BioGRID) [PMID 35850772]; CDK9 (BioGRID) [PMID 35850772]; CDKN2A (BioGRID) [PMID 35850772]; CEBPZ (BioGRID) [PMID 35850772]; CENPV (BioGRID) [PMID 35850772]; CEPT1 (BioGRID) [PMID 35850772]; CETN2 (BioGRID) [PMID 35850772]; CFTR (IntAct/BioGRID) [PMID 26618866]; CHD1 (BioGRID) [PMID 35850772]; CHD3 (BioGRID) [PMID 35850772]; CHD4 (BioGRID) [PMID 35850772]; CHEK1 (IntAct/BioGRID) [PMID 20969866]; CHERP (BioGRID) [PMID 35850772]; CHTOP (BioGRID) [PMID 35850772]; CHUK (BIND) [PMID 15494311, 15808510]; CKAP4 (BioGRID) [PMID 35850772]; CLPTM1L (BioGRID) [PMID 35850772]; COBL (BioGRID) [PMID 35850772]; COL5A1 (BioGRID) [PMID 35850772]; COL8A1 (BioGRID) [PMID 23508102]; CPSF1 (BioGRID) [PMID 35850772].
MEN1 interacts with CPSF3 (BioGRID) [PMID 35850772]; CREB1 (BIND) [PMID 15806162]; CREBBP (BIND) [PMID 15808510]; CRNKL1 (BioGRID) [PMID 35850772]; CSNK2A1 (BioGRID) [PMID 23508102]; CSNK2A2 (IntAct/BioGRID) [PMID 23508102, 27705803]; CSNK2A3 (BioGRID) [PMID 35850772]; CSNK2B (BioGRID) [PMID 23508102]; CSTF1 (BioGRID) [PMID 35850772]; CSTF3 (BioGRID) [PMID 35850772]; CTCF (BioGRID) [PMID 35850772]; CTNNB1 (BIND/BioGRID) [PMID 15592430, 15829968, 16510874, 16510875, 19074834]; CTNND1 (BioGRID) [PMID 35850772]; CUL1 (BioGRID) [PMID 34237211]; CUX1 (BioGRID) [PMID 35850772]; CXXC1 (BioGRID) [PMID 18082152, 24981860]; CYFIP1 (BioGRID) [PMID 35850772]; DARS1 (BioGRID) [PMID 35850772]; DAXX (BioGRID) [PMID 27872097]; DBF4 (BIND/BioGRID) [PMID 15374998]; DCTN1 (BioGRID) [PMID 35850772]; DCTN2 (BioGRID) [PMID 35850772]; DCTN3 (BioGRID) [PMID 35850772]; DCTN4 (BioGRID) [PMID 35850772]; DDOST (BioGRID) [PMID 35850772].
MEN1 interacts with DDX1 (BioGRID) [PMID 35850772]; DDX17 (BioGRID) [PMID 35850772]; DDX18 (BioGRID) [PMID 35850772]; DDX20 (BioGRID) [PMID 35850772]; DDX21 (BioGRID) [PMID 35850772]; DDX24 (BioGRID) [PMID 35850772]; DDX27 (BioGRID) [PMID 35850772]; DDX31 (BioGRID) [PMID 35850772]; DDX42 (BioGRID) [PMID 35850772]; DDX46 (BioGRID) [PMID 35850772]; DDX47 (BioGRID) [PMID 35850772]; DDX5 (BioGRID) [PMID 35850772]; DDX50 (BioGRID) [PMID 35850772]; DDX51 (BioGRID) [PMID 35850772]; DDX52 (BioGRID) [PMID 35850772]; DDX54 (BioGRID) [PMID 35850772]; DDX55 (BioGRID) [PMID 35850772]; DDX56 (BioGRID) [PMID 35850772]; DEK (BioGRID) [PMID 35850772]; DHX15 (BioGRID) [PMID 35850772]; DHX30 (BioGRID) [PMID 35850772]; DHX36 (BioGRID) [PMID 35850772]; DHX37 (BioGRID) [PMID 35850772]; DHX38 (BioGRID) [PMID 35850772]; DHX8 (BioGRID) [PMID 35850772].
MEN1 interacts with DHX9 (BioGRID) [PMID 35850772]; DIMT1 (BioGRID) [PMID 35850772]; DKC1 (BioGRID) [PMID 35850772]; DLST (BioGRID) [PMID 35850772]; DMAP1 (BioGRID) [PMID 35850772]; DNAJC13 (BioGRID) [PMID 35850772]; DNAJC9 (BioGRID) [PMID 35850772]; DNTTIP2 (BioGRID) [PMID 35850772]; DOT1L (BioGRID) [PMID 35850772]; DPM1 (BioGRID) [PMID 35850772]; DPY30 (IntAct/DIP/BioGRID) [PMID 17500065, 23508102, 23995757, 24981860, 35850772]; DROSHA (BioGRID) [PMID 24778252, 35850772]; E2F1 (BIND) [PMID 11799067, 15574337]; E2F2 (BIND) [PMID 15574337]; E2F3 (BIND) [PMID 15574337]; E2F4 (BIND) [PMID 11799067, 15525513, 15782160]; EBF3 (IntAct) [PMID 17353931]; EBNA1BP2 (BioGRID) [PMID 35850772]; EED (BioGRID) [PMID 24457600]; EEF1D (BioGRID) [PMID 35850772]; EFTUD2 (BioGRID) [PMID 35850772]; EHMT1 (BioGRID) [PMID 35850772]; EHMT2 (BioGRID) [PMID 35850772]; EIF2S1 (BioGRID) [PMID 35850772]; EIF3A (BioGRID) [PMID 35850772].
MEN1 interacts with EIF3C (BioGRID) [PMID 35850772]; EIF4A1 (BioGRID) [PMID 35850772]; EIF4E2 (BioGRID) [PMID 35850772]; EIF4G1 (BioGRID) [PMID 35850772]; EIF6 (BioGRID) [PMID 35850772]; ELAVL1 (BioGRID) [PMID 35850772]; ELK1 (BIND) [PMID 15806162]; ELOVL5 (BioGRID) [PMID 35850772]; EMD (BioGRID) [PMID 35850772]; EP300 (BIND) [PMID 15494311]; EPRS1 (BioGRID) [PMID 35850772]; ERBB2 (BIND) [PMID 15380516]; ERCC3 (BIND) [PMID 15893730]; ERCC6 (BioGRID) [PMID 35850772]; ERH (BioGRID) [PMID 35850772]; ESR1 (BIND/IntAct/BioGRID) [PMID 15808510, 16651450, 31527615]; ESR2 (BioGRID) [PMID 29509190]; ESRRA (BioGRID) [PMID 35850772]; ESX1 (BIND) [PMID 15897875]; EWSR1 (BioGRID) [PMID 35850772]; EXOSC1 (BioGRID) [PMID 35850772]; EXOSC10 (BioGRID) [PMID 35850772]; EXOSC3 (BioGRID) [PMID 35850772]; EXOSC4 (BioGRID) [PMID 35850772]; EXOSC5 (BioGRID) [PMID 35850772].
MEN1 interacts with EXOSC6 (BioGRID) [PMID 35850772]; EXOSC7 (BioGRID) [PMID 35850772]; EXOSC8 (BioGRID) [PMID 35850772]; EXOSC9 (BioGRID) [PMID 35850772]; FAM120A (BioGRID) [PMID 35850772]; FAM98A (BioGRID) [PMID 35850772]; FANCA (BioGRID) [PMID 28215707]; FANCD2 (IntAct/BioGRID/HPRD) [PMID 12874027]; FAR1 (BioGRID) [PMID 35850772]; FARP1 (BioGRID) [PMID 35850772]; FAU (BioGRID) [PMID 35850772]; FBL (BioGRID) [PMID 35850772]; FBLL1 (BioGRID) [PMID 35850772]; FNBP4 (BioGRID) [PMID 35850772]; FOS (BioGRID) [PMID 23508102]; FOSL1 (BioGRID) [PMID 23508102]; FOSL2 (BioGRID) [PMID 23508102]; FOXB1 (IntAct/BioGRID) [PMID 25609649]; FOXC1 (BioGRID) [PMID 35850772]; FOXM1 (IntAct) [PMID 25609649]; FOXN3 (BioGRID) [PMID 16951149]; FOXP1 (BioGRID) [PMID 35850772]; FTSJ3 (BioGRID) [PMID 35850772]; FUBP3 (BioGRID) [PMID 35850772]; FUS (BioGRID) [PMID 35850772].
MEN1 interacts with FXR1 (BioGRID) [PMID 35850772]; FXR2 (BioGRID) [PMID 35850772]; G3BP1 (BioGRID) [PMID 35850772]; G3BP2 (BioGRID) [PMID 35850772]; GATAD2A (BioGRID) [PMID 35850772]; GEMIN2 (BioGRID) [PMID 35850772]; GEMIN4 (BioGRID) [PMID 35850772]; GEMIN6 (BioGRID) [PMID 35850772]; GEMIN8 (BioGRID) [PMID 35850772]; GFAP (BioGRID/HPRD) [PMID 12169273]; GIGYF2 (BioGRID) [PMID 35850772]; GLYR1 (BioGRID) [PMID 35850772]; GNG12 (BioGRID) [PMID 35850772]; GNL2 (BioGRID) [PMID 35850772]; GNL3L (BioGRID) [PMID 35850772]; GOLGA2 (BioGRID) [PMID 35850772]; GPATCH4 (BioGRID) [PMID 35850772]; GRWD1 (BioGRID) [PMID 35850772]; GSN (BioGRID) [PMID 35850772]; GTF2B (BIND) [PMID 15897875]; GTF2I (BioGRID) [PMID 35850772]; GTF3C1 (BioGRID) [PMID 35850772]; GTF3C2 (BioGRID) [PMID 35850772]; GTF3C3 (BioGRID) [PMID 35850772]; GTF3C4 (BioGRID) [PMID 35850772].
MEN1 interacts with GTF3C5 (BioGRID) [PMID 35850772]; GTPBP4 (BioGRID) [PMID 35850772]; H1-10 (BioGRID) [PMID 35850772]; H2AC18 (BioGRID) [PMID 14992727]; H2AC19 (BioGRID) [PMID 14992727]; H2AZ2 (BioGRID) [PMID 35850772]; H2BC10 (IntAct/BioGRID) [PMID 25281560]; H2BC13 (BioGRID) [PMID 35850772]; H2BC21 (BioGRID) [PMID 35271311]; H2BC4 (IntAct/BioGRID) [PMID 25281560]; H2BC6 (IntAct/BioGRID) [PMID 25281560]; H2BC7 (IntAct/BioGRID) [PMID 25281560]; H2BC8 (IntAct/BioGRID) [PMID 25281560]; H2BP1 (BioGRID) [PMID 14992727]; H3-3A (BioGRID) [PMID 36089195]; H3-3B (BioGRID) [PMID 36089195]; H3-4 (BIND/BioGRID) [PMID 14992727, 15494311]; H3C1 (IntAct/BioGRID) [PMID 17050672, 25281560, 29568061]; H3C10 (IntAct/BioGRID) [PMID 17050672, 25281560, 29568061]; H3C11 (IntAct/BioGRID) [PMID 17050672, 25281560, 29568061]; H3C12 (IntAct/BioGRID) [PMID 17050672, 25281560, 29568061]; H3C2 (IntAct/BioGRID) [PMID 17050672, 25281560, 29568061]; H3C3 (IntAct/BioGRID) [PMID 17050672, 25281560, 29568061]; H3C4 (IntAct/BioGRID) [PMID 17050672, 25281560, 29568061]; H3C6 (IntAct/BioGRID) [PMID 17050672, 25281560, 29568061].
MEN1 interacts with H3C7 (IntAct/BioGRID) [PMID 17050672, 25281560, 29568061]; H3C8 (IntAct/BioGRID) [PMID 17050672, 25281560, 29568061]; H4C1 (BioGRID) [PMID 14992727, 30804502]; H4C11 (BioGRID) [PMID 14992727, 30804502]; H4C12 (BioGRID) [PMID 14992727, 30804502]; H4C13 (BioGRID) [PMID 14992727, 30804502]; H4C14 (BioGRID) [PMID 14992727, 30804502]; H4C15 (BioGRID) [PMID 14992727, 30804502]; H4C16 (BioGRID) [PMID 14992727, 30804502]; H4C2 (BioGRID) [PMID 14992727, 30804502]; H4C3 (BioGRID) [PMID 14992727, 30804502]; H4C4 (BioGRID) [PMID 14992727, 30804502]; H4C5 (BioGRID) [PMID 14992727, 30804502]; H4C6 (BioGRID) [PMID 14992727, 30804502]; H4C8 (BioGRID) [PMID 14992727, 30804502]; H4C9 (BioGRID) [PMID 14992727, 30804502]; HACD3 (BioGRID) [PMID 35850772]; HADHB (BioGRID) [PMID 35850772]; HCFC1 (DIP/BioGRID/HPRD) [PMID 15199122, 23508102, 23995757, 24981860, 35831314]; HCFC2 (IntAct/BioGRID) [PMID 15199122, 23508102, 24981860, 35850772]; HDAC1 (BioGRID) [PMID 14559791, 35850772]; HDAC2 (BioGRID) [PMID 14559791]; HDAC3 (BIND) [PMID 15494311, 15829968]; HEATR1 (BioGRID) [PMID 35850772]; HEXIM1 (HPRD) [PMID 15199122].
MEN1 interacts with HNF4A (BIND) [PMID 14988562]; HNRNPC (BioGRID) [PMID 35850772]; HNRNPF (DIP) [PMID 23995757]; HNRNPM (BioGRID) [PMID 35850772]; HNRNPR (BioGRID) [PMID 35850772]; HORMAD1 (BioGRID) [PMID 23508102]; HP1BP3 (BioGRID) [PMID 35850772]; HSD17B4 (BioGRID) [PMID 35850772]; HSP90AA1 (BioGRID) [PMID 35850772]; HSP90B1 (BioGRID) [PMID 35850772]; HSPA4 (BioGRID) [PMID 15254225, 31497350]; HSPA8 (BioGRID) [PMID 15254225]; IARS1 (BioGRID) [PMID 35850772]; IFI16 (BioGRID) [PMID 35850772]; IFI35 (BIND) [PMID 15380516]; IGF2BP2 (BioGRID) [PMID 35850772]; IGF2BP3 (BioGRID) [PMID 35850772]; IK (BioGRID) [PMID 35850772]; IKBKB (BIND) [PMID 15494311]; ILF2 (BioGRID) [PMID 35850772]; ILF3 (BioGRID) [PMID 35850772]; IMP3 (BioGRID) [PMID 35850772]; IMP4 (BioGRID) [PMID 35850772]; ING4 (BioGRID) [PMID 23508102]; INO80 (BioGRID) [PMID 35850772].
MEN1 interacts with IQGAP1 (BioGRID/HPRD) [PMID 19079338]; IRF2BPL (BioGRID) [PMID 35850772]; ISY1 (BioGRID) [PMID 35850772]; JADE2 (BioGRID) [PMID 23508102, 35850772]; JUN (BIND) [PMID 15546613, 15806162]; JUND (BIND/IntAct/DIP/BioGRID/HPRD) [PMID 9989505, 10500243, 12509449, 16651450, 22327296, 23508102 and 1 more]; KANSL1 (BioGRID) [PMID 24981860]; KANSL2 (BioGRID) [PMID 24981860]; KANSL3 (BioGRID) [PMID 24981860]; KAT5 (BIND) [PMID 15829968]; KAT7 (BioGRID) [PMID 23508102, 35850772]; KATNAL2 (BioGRID) [PMID 35850772]; KAZN (BioGRID) [PMID 35850772]; KDM6A (BioGRID) [PMID 24981860]; KHDRBS1 (BioGRID) [PMID 35850772]; KHSRP (DIP) [PMID 23995757]; KIF23 (BioGRID) [PMID 35850772]; KLF2 (BIND) [PMID 15735666]; KMT2A (IntAct/DIP/BioGRID/HPRD) [PMID 15199122, 16199523, 16239140, 16618927, 17671196, 18598942 and 7 more]; KMT2B (IntAct/DIP/BioGRID) [PMID 22327296, 23508102, 23995757, 24981860, 35850772]; KMT2C (BioGRID) [PMID 24981860]; KMT2D (BioGRID/HPRD) [PMID 14992727, 24981860]; KNOP1 (BioGRID) [PMID 35850772]; KPNA2 (BioGRID) [PMID 35850772]; KPNA3 (BioGRID) [PMID 23508102].
MEN1 interacts with KRI1 (BioGRID) [PMID 35850772]; KRR1 (BioGRID) [PMID 35850772]; KTN1 (BioGRID) [PMID 35850772]; LAMA5 (BioGRID) [PMID 35850772]; LARP1 (BioGRID) [PMID 35850772]; LAS1L (BioGRID) [PMID 35850772]; LDHB (BioGRID) [PMID 35850772]; LLPH (BioGRID) [PMID 35850772]; LMO7 (BioGRID) [PMID 35850772]; LRRC8B (BioGRID) [PMID 35850772]; LSG1 (BioGRID) [PMID 35850772]; LUC7L (BioGRID) [PMID 35850772]; LUC7L3 (BioGRID) [PMID 35850772]; LUZP1 (BioGRID) [PMID 35850772]; LYAR (BioGRID) [PMID 35850772]; MAGOH (BioGRID) [PMID 35850772]; MAP1B (DIP) [PMID 23995757]; MAP3K1 (BIND) [PMID 15829968]; MARS1 (BioGRID) [PMID 35850772]; MATR3 (BioGRID) [PMID 35850772]; MBD1 (BIND) [PMID 14633992]; MBD2 (BIND) [PMID 14633992]; MBD3 (BIND) [PMID 14633992]; MCM2 (BioGRID) [PMID 35850772]; MCRS1 (BioGRID) [PMID 24981860].
MEN1 interacts with MDC1 (BioGRID) [PMID 35850772]; MDN1 (BioGRID) [PMID 35850772]; MECP2 (BIND) [PMID 14633992]; MED1 (BIND) [PMID 15989967]; MED12 (IntAct/BioGRID) [PMID 26496610]; MEF2D (BioGRID) [PMID 18026121]; MEPCE (BioGRID) [PMID 35850772]; MFAP1 (BioGRID) [PMID 35850772]; MFF (BioGRID) [PMID 35850772]; MKI67 (BioGRID) [PMID 35850772]; MOV10 (BioGRID) [PMID 35850772]; MPHOSPH10 (BioGRID) [PMID 35850772]; MPHOSPH6 (BioGRID) [PMID 35850772]; MRE11 (BioGRID) [PMID 35850772]; MRPL12 (BioGRID) [PMID 35850772]; MRPL23 (BioGRID) [PMID 35850772]; MRPL24 (BioGRID) [PMID 35850772]; MRPL28 (BioGRID) [PMID 35850772]; MRPL47 (BioGRID) [PMID 35850772]; MRPS22 (BioGRID) [PMID 35850772]; MRPS26 (BioGRID) [PMID 35850772]; MRPS27 (BioGRID) [PMID 35850772]; MRPS34 (BioGRID) [PMID 35850772]; MRPS9 (BioGRID) [PMID 35850772]; MRTO4 (BioGRID) [PMID 35850772].
MEN1 interacts with MTA2 (BioGRID) [PMID 35850772]; MTDH (BioGRID) [PMID 35850772]; MTREX (BioGRID) [PMID 35850772]; MUS81 (BioGRID) [PMID 35850772]; MVP (BioGRID) [PMID 35850772]; MYB (BioGRID) [PMID 20093773]; MYBBP1A (BioGRID) [PMID 35850772]; MYC (BIND/BioGRID) [PMID 15856024, 19818711]; MYCN (BIND) [PMID 15660126]; MYH10 (BioGRID) [PMID 35850772]; MYH14 (BioGRID) [PMID 35850772]; MYH9 (IntAct/BioGRID/HPRD) [PMID 14508515]; MYO1B (BioGRID) [PMID 35850772]; MYO1C (BioGRID) [PMID 35850772]; NAP1L1 (BioGRID) [PMID 35850772]; NAT10 (BioGRID) [PMID 35850772]; NCAPD3 (BioGRID) [PMID 35850772]; NCBP1 (BioGRID) [PMID 35850772]; NCOA3 (BIND) [PMID 15808510]; NCOA6 (BioGRID) [PMID 24981860]; NCOR1 (BIND/BioGRID) [PMID 15829968, 35850772]; NCOR2 (BIND) [PMID 15494311]; NEPRO (BioGRID) [PMID 35850772]; NFIB (BioGRID) [PMID 35850772]; NFIC (BioGRID) [PMID 35850772].
MEN1 interacts with NFKB1 (BIND/DIP/BioGRID/HPRD) [PMID 11526476, 15494311, 15829968, 16651450]; NFKB2 (DIP/BioGRID/HPRD) [PMID 11526476]; NGLY1 (BioGRID) [PMID 23508102]; NHP2 (BioGRID) [PMID 35850772]; NIBAN2 (BioGRID) [PMID 35850772]; NIFK (BioGRID) [PMID 35850772]; NIN (BioGRID) [PMID 28718761]; NIP7 (BioGRID) [PMID 35850772]; NKRF (BioGRID) [PMID 35850772]; NOC2L (BioGRID) [PMID 35850772]; NOC3L (BioGRID) [PMID 35850772]; NOL10 (BioGRID) [PMID 35850772]; NOL11 (BioGRID) [PMID 35850772]; NOL12 (BioGRID) [PMID 35850772]; NOL6 (BioGRID) [PMID 35850772]; NOL8 (BioGRID) [PMID 35850772]; NOL9 (BioGRID) [PMID 35850772]; NOM1 (BioGRID) [PMID 35850772]; NONO (BioGRID) [PMID 35850772]; NOP10 (BioGRID) [PMID 35850772]; NOP14 (BioGRID) [PMID 35850772]; NOP16 (BioGRID) [PMID 35850772]; NOP2 (BioGRID) [PMID 35850772]; NOP53 (BioGRID) [PMID 35850772]; NOP58 (BioGRID) [PMID 35850772].
MEN1 interacts with NOP9 (BioGRID) [PMID 35850772]; NPM1 (BioGRID) [PMID 35850772]; NPM3 (BioGRID) [PMID 35850772]; NR1H2 (IntAct) [PMID 25962847]; NR1H3 (IntAct) [PMID 25962847]; NR2F2 (BioGRID) [PMID 35850772]; NSA2 (BioGRID) [PMID 35850772]; NSD3 (BioGRID) [PMID 35850772]; NUFIP2 (BioGRID) [PMID 35850772]; NUMA1 (BioGRID) [PMID 35271311, 35850772]; NUP107 (BioGRID) [PMID 35850772]; NUP133 (BioGRID) [PMID 35850772]; NUP153 (BioGRID) [PMID 35850772]; NUP93 (BioGRID) [PMID 35850772]; NUP98 (BioGRID) [PMID 35850772]; NUPR1 (BioGRID) [PMID 32780723]; NVL (BioGRID) [PMID 35850772]; OGT (BioGRID) [PMID 23508102, 35831314]; ORC2 (BIND) [PMID 15910003]; OSBPL3 (BioGRID) [PMID 35850772]; PABPC1 (BioGRID) [PMID 35850772]; PABPC4 (BioGRID) [PMID 35850772]; PABPN1 (BioGRID) [PMID 35850772]; PACSIN3 (BioGRID) [PMID 35850772]; PAICS (BioGRID) [PMID 35850772].
MEN1 interacts with PAK1IP1 (BioGRID) [PMID 35850772]; PAX5 (BioGRID) [PMID 35850772]; PAXBP1 (BioGRID) [PMID 35850772]; PAXIP1 (BioGRID) [PMID 24981860]; PBRM1 (BioGRID) [PMID 35850772]; PCF11 (BioGRID) [PMID 35850772]; PDCD11 (BioGRID) [PMID 35850772]; PDIA3 (BioGRID) [PMID 35850772]; PEG10 (BioGRID) [PMID 35850772]; PELP1 (BioGRID) [PMID 35850772]; PES1 (BioGRID) [PMID 35850772]; PGAM5 (BioGRID) [PMID 35850772]; PHF20 (BioGRID) [PMID 24981860]; PHF20L1 (BioGRID) [PMID 24981860]; PHLDA2 (BioGRID) [PMID 23508102, 35850772]; PIAS2 (BIND) [PMID 15580267]; PIAS4 (IntAct) [PMID 19779455]; PITX3 (BioGRID) [PMID 35850772]; PLEKHA4 (BioGRID) [PMID 31091453]; PLRG1 (BioGRID) [PMID 35850772]; PNN (BioGRID) [PMID 35850772]; PNP (BioGRID) [PMID 35850772]; PNPLA6 (BioGRID) [PMID 35850772]; POLR1B (BioGRID) [PMID 35850772]; POLR1C (BioGRID) [PMID 35850772].
MEN1 interacts with POLR1G (BioGRID) [PMID 35850772]; POLR2A (BIND/BioGRID) [PMID 15565158, 15808510, 15829968, 15899964, 16199523, 17050672]; POLR2B (BioGRID/HPRD) [PMID 14992727]; POLR2E (BioGRID) [PMID 35850772]; POLR2H (BioGRID) [PMID 35850772]; POLRMT (BioGRID) [PMID 35850772]; POP1 (BioGRID) [PMID 35850772]; PPAN (BioGRID) [PMID 35850772]; PPHLN1 (BioGRID) [PMID 35850772]; PPIH (BioGRID) [PMID 35850772]; PPIL1 (BioGRID) [PMID 35850772]; PPIL3 (BioGRID) [PMID 35850772]; PRDX3 (BioGRID) [PMID 35850772]; PRH1 (BioGRID) [PMID 35850772]; PRH2 (BioGRID) [PMID 35850772]; PRKAR1A (BioGRID) [PMID 22939629]; PRP4K (BioGRID) [PMID 35850772]; PRPF19 (BioGRID) [PMID 35850772]; PRPF3 (BioGRID) [PMID 35850772]; PRPF31 (BioGRID) [PMID 35850772]; PRPF4 (BioGRID) [PMID 35850772]; PRPF40A (BioGRID) [PMID 35850772]; PRPF6 (BioGRID) [PMID 35850772]; PRPF8 (BioGRID) [PMID 35850772]; PRR12 (BioGRID) [PMID 35850772].
MEN1 interacts with PRRC2A (BioGRID) [PMID 35850772]; PSIP1 (IntAct/DIP/BioGRID) [PMID 18598942, 22327296, 23508102, 23995757, 35831314, 35850772]; PSMA4 (BioGRID) [PMID 35850772]; PSMA5 (BioGRID) [PMID 35850772]; PSMB6 (BioGRID) [PMID 35850772]; PSPC1 (BioGRID) [PMID 35850772]; PTDSS1 (BioGRID) [PMID 35850772]; PUM1 (BioGRID) [PMID 35850772]; PUM3 (BioGRID) [PMID 35850772]; PURA (BioGRID) [PMID 35850772]; PWP1 (BioGRID) [PMID 35850772]; PWP2 (BioGRID) [PMID 35850772]; QARS1 (BioGRID) [PMID 35850772]; QKI (BioGRID) [PMID 35850772]; QRICH2 (DIP) [PMID 23995757]; QSER1 (BioGRID) [PMID 23508102]; RAB34 (BioGRID) [PMID 23508102]; RACGAP1 (BioGRID) [PMID 35850772]; RACK1 (BioGRID) [PMID 35850772]; RAD21 (BioGRID) [PMID 35850772]; RAD23A (BioGRID) [PMID 23508102]; RAD23B (BioGRID) [PMID 23508102]; RAE1 (BioGRID) [PMID 35850772]; RALY (BioGRID) [PMID 35850772]; RARA (BioGRID) [PMID 35850772].
MEN1 interacts with RB1 (BIND) [PMID 15716956]; RBBP4 (BioGRID) [PMID 35850772]; RBBP5 (IntAct/DIP/BioGRID/HPRD) [PMID 14992727, 15199122, 17050672, 23508102, 23995757, 24981860 and 1 more]; RBBP6 (BioGRID) [PMID 35850772]; RBBP7 (BioGRID) [PMID 35850772]; RBL2 (BIND) [PMID 15525513]; RBM10 (BioGRID) [PMID 35850772]; RBM14 (BioGRID) [PMID 35850772]; RBM15 (BioGRID) [PMID 35850772]; RBM17 (BioGRID) [PMID 35850772]; RBM25 (BioGRID) [PMID 35850772]; RBM28 (BioGRID) [PMID 35850772]; RBM34 (BioGRID) [PMID 35850772]; RBM4 (BioGRID) [PMID 35850772]; RBM5 (BioGRID) [PMID 35850772]; RBM7 (BioGRID) [PMID 35850772]; RBM8A (BioGRID) [PMID 35850772]; RBMX (BioGRID) [PMID 35850772]; RCL1 (BioGRID) [PMID 35850772]; RELA (BIND/IntAct/DIP/BioGRID/HPRD) [PMID 11526476, 14508515, 15494311, 15652748, 15660126]; RERE (BioGRID) [PMID 24981860]; REXO4 (BioGRID) [PMID 35850772]; RFC1 (BioGRID) [PMID 35850772]; RFC2 (BioGRID) [PMID 35850772]; RFC3 (BioGRID) [PMID 35850772].
MEN1 interacts with RFC4 (BioGRID) [PMID 35850772]; RFC5 (BioGRID) [PMID 35850772]; RIF1 (BioGRID) [PMID 35850772]; RIOX1 (BioGRID) [PMID 35850772]; RNPS1 (BioGRID) [PMID 35850772]; RPA1 (DIP) [PMID 12509449]; RPA2 (DIP/BioGRID/HPRD) [PMID 12509449]; RPA3 (DIP) [PMID 12509449]; RPAP1 (BioGRID) [PMID 35850772]; RPF2 (BioGRID) [PMID 35850772]; RPL10 (BioGRID) [PMID 35850772]; RPL10A (BioGRID) [PMID 35850772]; RPL11 (BioGRID) [PMID 35850772]; RPL12 (BioGRID) [PMID 35850772]; RPL13 (BioGRID) [PMID 35850772]; RPL13A (BioGRID) [PMID 35850772]; RPL14 (BioGRID) [PMID 35850772]; RPL15 (BioGRID) [PMID 35850772]; RPL17 (BioGRID) [PMID 35850772]; RPL18 (BioGRID) [PMID 35850772]; RPL18A (BioGRID) [PMID 35850772]; RPL19 (BioGRID) [PMID 35850772]; RPL21 (BioGRID) [PMID 35850772]; RPL23 (BioGRID) [PMID 35850772]; RPL23A (BioGRID) [PMID 35850772].
MEN1 interacts with RPL24 (BioGRID) [PMID 35850772]; RPL26 (BioGRID) [PMID 35850772]; RPL26L1 (BioGRID) [PMID 35850772]; RPL27 (BioGRID) [PMID 35850772]; RPL28 (BioGRID) [PMID 35850772]; RPL29 (BioGRID) [PMID 35850772]; RPL3 (BioGRID) [PMID 35850772]; RPL30 (BioGRID) [PMID 35850772]; RPL31 (BioGRID) [PMID 35850772]; RPL32 (BioGRID) [PMID 35850772]; RPL34 (BioGRID) [PMID 35850772]; RPL35 (BioGRID) [PMID 35850772]; RPL35A (BioGRID) [PMID 35850772]; RPL36 (BioGRID) [PMID 35850772]; RPL36A (BioGRID) [PMID 35850772]; RPL36AL (BioGRID) [PMID 35850772]; RPL37A (BioGRID) [PMID 35850772]; RPL4 (BioGRID) [PMID 35850772]; RPL5 (BioGRID) [PMID 35850772]; RPL6 (BioGRID) [PMID 35850772]; RPL7A (BioGRID) [PMID 35850772]; RPL7L1 (BioGRID) [PMID 35850772]; RPL8 (BioGRID) [PMID 35850772]; RPL9 (BioGRID) [PMID 35850772]; RPL9P7 (BioGRID) [PMID 35850772].
MEN1 interacts with RPL9P8 (BioGRID) [PMID 35850772]; RPLP0 (BioGRID) [PMID 35850772]; RPLP2 (BioGRID) [PMID 23508102, 35850772]; RPP30 (BioGRID) [PMID 35850772]; RPRM (IntAct/BioGRID) [PMID 17353931]; RPS11 (BioGRID) [PMID 35850772]; RPS12 (BioGRID) [PMID 35850772]; RPS13 (BioGRID) [PMID 35850772]; RPS14 (BioGRID) [PMID 35850772]; RPS15 (BioGRID) [PMID 35850772]; RPS17 (BioGRID) [PMID 35850772]; RPS18 (BioGRID) [PMID 35850772]; RPS20 (BioGRID) [PMID 35850772]; RPS21 (BioGRID) [PMID 35850772]; RPS23 (BioGRID) [PMID 35850772]; RPS24 (BioGRID) [PMID 35850772]; RPS25 (BioGRID) [PMID 35850772]; RPS26 (BioGRID) [PMID 35850772]; RPS27L (BioGRID) [PMID 35850772]; RPS28 (BioGRID) [PMID 35850772]; RPS29 (BioGRID) [PMID 35850772]; RPS3 (BioGRID) [PMID 35850772]; RPS3A (BioGRID) [PMID 35850772]; RPS4X (BioGRID) [PMID 35850772]; RPS6 (BioGRID) [PMID 35850772].
MEN1 interacts with RPS7 (BioGRID) [PMID 35850772]; RPS8 (BioGRID) [PMID 35850772]; RPSA (BioGRID) [PMID 35850772]; RRP1 (BioGRID) [PMID 35850772]; RRP12 (BioGRID) [PMID 35850772]; RRP15 (BioGRID) [PMID 35850772]; RRP1B (BioGRID) [PMID 35850772]; RRP7A (BioGRID) [PMID 35850772]; RRP8 (BioGRID) [PMID 35850772]; RRS1 (BioGRID) [PMID 35850772]; RSL1D1 (BioGRID) [PMID 35850772]; RSL24D1 (BioGRID) [PMID 35850772]; RTRAF (BioGRID) [PMID 35850772]; RUNX1 (BioGRID) [PMID 28533407]; RUVBL1 (BIND/BioGRID) [PMID 15829968, 35850772]; RUVBL2 (BIND/BioGRID) [PMID 15829968, 35850772]; SAFB (BioGRID) [PMID 35850772]; SAFB2 (BioGRID) [PMID 35850772]; SAP18 (BioGRID) [PMID 35850772]; SCAF11 (BioGRID) [PMID 35850772]; SCYL2 (BioGRID) [PMID 35850772]; SDAD1 (BioGRID) [PMID 35850772]; SEC61A1 (BioGRID) [PMID 35850772]; SEMA3A (HPRD) [PMID 15374998]; SENP3 (BioGRID) [PMID 23508102, 24930734, 35850772].
MEN1 interacts with SERPINB13 (BIND) [PMID 15829968]; SET (BioGRID) [PMID 23508102, 35850772]; SETD1A (BioGRID) [PMID 24981860]; SETD1B (BioGRID) [PMID 24981860]; SF3A1 (BioGRID) [PMID 35850772]; SF3A2 (BioGRID) [PMID 35850772]; SF3A3 (BioGRID) [PMID 35850772]; SF3B2 (BioGRID) [PMID 35850772]; SF3B4 (BioGRID) [PMID 35850772]; SF3B6 (BioGRID) [PMID 35850772]; SFPQ (BioGRID) [PMID 35850772]; SGPL1 (BioGRID) [PMID 35850772]; SIN3A (BioGRID) [PMID 14559791]; SKP2 (BioGRID) [PMID 34237211]; SLC25A10 (BioGRID) [PMID 35850772]; SLC25A11 (BioGRID) [PMID 35850772]; SLC39A7 (BioGRID) [PMID 35850772]; SLC3A2 (BioGRID) [PMID 35850772]; SLC7A5 (BioGRID) [PMID 35850772]; SLTM (BioGRID) [PMID 35850772]; SMAD1 (BioGRID/HPRD) [PMID 12649288, 27703004]; SMAD2 (BioGRID) [PMID 27703004]; SMAD3 (BioGRID/HPRD) [PMID 11274402]; SMAD4 (BioGRID) [PMID 27703004]; SMAD5 (BioGRID/HPRD) [PMID 12649288].
MEN1 interacts with SMARCA4 (BioGRID) [PMID 35850772]; SMARCA5 (BioGRID) [PMID 35850772]; SMARCB1 (BioGRID) [PMID 35850772]; SMARCC2 (BioGRID) [PMID 35850772]; SMARCD1 (BioGRID) [PMID 35850772]; SMARCE1 (BioGRID) [PMID 35850772]; SMC1A (BioGRID) [PMID 35850772]; SMC2 (BioGRID) [PMID 35850772]; SMC3 (BioGRID) [PMID 35850772]; SMC4 (BioGRID) [PMID 35850772]; SMN1 (BioGRID) [PMID 35850772]; SMN2 (BioGRID) [PMID 35850772]; SMU1 (BioGRID) [PMID 35850772]; SNRNP200 (BioGRID) [PMID 35850772]; SNRNP40 (BioGRID) [PMID 35850772]; SNRNP70 (BioGRID) [PMID 35850772]; SNRPA1 (BioGRID) [PMID 35850772]; SNRPD1 (BioGRID) [PMID 35850772]; SNRPE (BioGRID) [PMID 35850772]; SNRPG (BioGRID) [PMID 35850772]; SNRPN (BioGRID) [PMID 35850772]; SNU13 (BioGRID) [PMID 35850772]; SNW1 (BioGRID) [PMID 19818711, 35850772]; SON (BioGRID) [PMID 35850772]; SP1 (BIND) [PMID 11988536].
MEN1 interacts with SPATS2 (BioGRID) [PMID 35850772]; SPDEF (BioGRID) [PMID 35850772]; SPOUT1 (BioGRID) [PMID 35850772]; SQSTM1 (BioGRID) [PMID 35850772]; SREBF1 (IntAct) [PMID 25962847]; SREK1 (BioGRID) [PMID 35850772]; SRF (BIND) [PMID 15806162]; SRP14 (BioGRID) [PMID 35850772]; SRP68 (BioGRID) [PMID 35850772]; SRP9 (BioGRID) [PMID 35850772]; SRPK1 (BioGRID) [PMID 35850772]; SRPK2 (BioGRID) [PMID 35850772]; SRRM1 (BioGRID) [PMID 35850772]; SRRM2 (BioGRID) [PMID 35850772]; SRSF1 (BioGRID) [PMID 35850772]; SRSF10 (BioGRID) [PMID 35850772]; SRSF2 (BioGRID) [PMID 35850772]; SRSF3 (BioGRID) [PMID 35850772]; SRSF4 (BioGRID) [PMID 35850772]; SRSF5 (BioGRID) [PMID 35850772]; SRSF6 (BioGRID) [PMID 35850772]; SRSF7 (BioGRID) [PMID 35850772]; SRSF9 (BioGRID) [PMID 35850772]; SSB (BioGRID) [PMID 35850772]; SSBP1 (BioGRID) [PMID 35850772].
MEN1 interacts with SSRP1 (BioGRID) [PMID 35271311, 35850772]; STRAP (BioGRID) [PMID 35850772]; STT3A (BioGRID) [PMID 35850772]; STUB1 (BioGRID) [PMID 15254225, 31497350]; SUGP2 (BioGRID) [PMID 35850772]; SURF6 (BioGRID) [PMID 35850772]; SYBU (BioGRID) [PMID 35850772]; SYF2 (BioGRID) [PMID 35850772]; SYMPK (BioGRID) [PMID 35850772]; TAB2 (BIND) [PMID 15829968]; TAF1 (BIND/BioGRID) [PMID 14992727, 15899964, 15988478]; TAF15 (BioGRID) [PMID 23508102, 35850772]; TAF1C (BioGRID) [PMID 35850772]; TARDBP (BioGRID) [PMID 35850772]; TASOR (BioGRID) [PMID 35850772]; TBL2 (BioGRID) [PMID 35850772]; TBL3 (BioGRID) [PMID 35850772]; TCERG1 (BioGRID) [PMID 35850772]; TCF3 (BioGRID) [PMID 19074834]; TCF7L2 (BioGRID) [PMID 19074834]; TCOF1 (BioGRID) [PMID 35850772]; TENT4B (BioGRID) [PMID 35850772]; TEX10 (BioGRID) [PMID 35850772]; TFAM (BioGRID) [PMID 35850772]; TFAP4 (BioGRID) [PMID 35850772].
MEN1 interacts with TFCP2 (BioGRID) [PMID 35850772]; TFIP11 (BioGRID) [PMID 35850772]; TFRC (BioGRID) [PMID 35850772]; THEM6 (BioGRID) [PMID 35850772]; THOC2 (BioGRID) [PMID 35850772]; THOC6 (BioGRID) [PMID 35850772]; THRAP3 (BioGRID) [PMID 35850772]; TIA1 (BioGRID) [PMID 35850772]; TIAL1 (BioGRID) [PMID 35850772]; TIMM50 (BioGRID) [PMID 35850772]; TJP1 (BioGRID) [PMID 35850772]; TJP2 (BioGRID) [PMID 35850772]; TMEM109 (BioGRID) [PMID 35850772]; TOE1 (BioGRID) [PMID 35850772]; TOP1 (BioGRID) [PMID 35271311, 35850772]; TOP2A (BioGRID) [PMID 35850772]; TOP2B (BioGRID) [PMID 35850772]; TOR1AIP1 (BioGRID) [PMID 35850772]; TP53 (IntAct/BioGRID) [PMID 15960975]; TPM1 (BioGRID) [PMID 35850772]; TPX2 (BioGRID) [PMID 35850772]; TRA2A (BioGRID) [PMID 35850772]; TRAM1 (BioGRID) [PMID 35850772]; TRIM28 (BioGRID) [PMID 35850772]; TRIP10 (BioGRID) [PMID 35850772].
MEN1 interacts with TRIP12 (BioGRID) [PMID 35850772]; TRMT1L (BioGRID) [PMID 35850772]; TRRAP (BioGRID) [PMID 35850772]; TSR1 (BioGRID) [PMID 35850772]; TUBB6 (BioGRID) [PMID 35850772]; TWNK (BioGRID) [PMID 35850772]; U2AF2 (BioGRID) [PMID 35850772]; U2SURP (BioGRID) [PMID 35850772]; UBAP2 (BioGRID) [PMID 35850772]; UBE2D1 (BIND) [PMID 15494311]; UBR5 (BioGRID) [PMID 23508102]; UBTF (BioGRID) [PMID 35850772]; UNG (BioGRID) [PMID 23508102]; UPF1 (BioGRID) [PMID 35850772]; URB1 (BioGRID) [PMID 35850772]; USP39 (BioGRID) [PMID 35850772]; UTP18 (IntAct) [PMID 15199122]; UTP20 (BioGRID) [PMID 35850772]; UTP3 (BioGRID) [PMID 35850772]; VCP (BioGRID) [PMID 35850772]; VIM (BIND/BioGRID/HPRD) [PMID 12169273]; WASHC2C (BioGRID) [PMID 35850772]; WASHC4 (BioGRID) [PMID 35850772]; WASHC5 (BioGRID) [PMID 35850772]; WDR12 (BioGRID) [PMID 35850772].
MEN1 interacts with WDR18 (BioGRID) [PMID 35850772]; WDR3 (BioGRID) [PMID 35850772]; WDR36 (BioGRID) [PMID 35850772]; WDR5 (IntAct/DIP/BioGRID) [PMID 14992727, 15199122, 15960975, 20818375, 23508102, 23995757 and 4 more]; WDR62 (BioGRID) [PMID 35850772]; WDR77 (DIP) [PMID 23995757]; WDR82 (BioGRID) [PMID 24981860, 35850772]; WIZ (BioGRID) [PMID 35850772]; WT1 (BioGRID) [PMID 21378168]; WTAP (BioGRID) [PMID 35850772]; XAB2 (BioGRID) [PMID 35850772]; XPC (BioGRID) [PMID 23508102, 35850772]; XPO1 (BioGRID) [PMID 35850772]; XRCC5 (BIND/BioGRID) [PMID 15910003, 35850772]; XRN2 (BioGRID) [PMID 35850772]; YBX3 (BioGRID) [PMID 35850772]; YTHDC1 (BioGRID) [PMID 35850772]; YTHDF1 (BioGRID) [PMID 35850772]; YTHDF3 (BioGRID) [PMID 35850772]; YWHAE (BIND) [PMID 15494311]; YY1 (BioGRID) [PMID 35850772]; ZBTB10 (BioGRID) [PMID 35850772]; ZBTB17 (BIND) [PMID 15856024]; ZBTB33 (BIND) [PMID 15543138]; ZC3H11A (BioGRID) [PMID 35850772].
MEN1 interacts with ZC3H13 (BioGRID) [PMID 35850772]; ZC3H14 (BioGRID) [PMID 35850772]; ZC3H18 (BioGRID) [PMID 35850772]; ZC3H4 (BioGRID) [PMID 35850772]; ZC3HAV1 (BioGRID) [PMID 35850772]; ZC3HC1 (BioGRID) [PMID 33961781]; ZCCHC8 (BioGRID) [PMID 35850772]; ZFC3H1 (BioGRID) [PMID 35850772]; ZFP91 (BioGRID) [PMID 35850772]; ZFR (BioGRID) [PMID 35850772]; ZFY (BioGRID) [PMID 35850772]; ZMYM3 (BioGRID) [PMID 35850772]; ZMYM4 (BioGRID) [PMID 35850772]; ZMYND8 (BioGRID) [PMID 35850772]; ZNF146 (BioGRID) [PMID 35850772]; ZNF148 (BioGRID) [PMID 35850772]; ZNF184 (BioGRID) [PMID 35850772]; ZNF326 (BioGRID) [PMID 35850772]; ZNF462 (BioGRID) [PMID 35850772]; ZNF512B (BioGRID) [PMID 35850772]; ZNF552 (BioGRID) [PMID 35850772]; ZNF592 (BioGRID) [PMID 35850772]; ZNF608 (BioGRID) [PMID 24981860]; ZNF609 (BioGRID) [PMID 24981860]; ZNF629 (BioGRID) [PMID 35850772].
MEN1 interacts with ZNF638 (BioGRID) [PMID 35850772]; ZNF687 (BioGRID) [PMID 35850772].
MEN1 is affected by zinc(2+) (IntAct) [PMID 14681455, 22266653, 23508102, 25998713, 26886794, 31804488].
MEN1 is in a complex with ASH2L (IntAct/CORUM) [PMID 14681455, 14992727, 15199122, 22266653, 23508102, 25998713 and 2 more]; DPY30 (IntAct/CORUM) [PMID 14681455, 14992727, 22266653, 23508102, 25998713, 26886794 and 1 more]; HCFC1 (IntAct/CORUM) [PMID 14681455, 15199122, 22266653, 23508102, 25998713, 26886794 and 1 more]; HCFC2 (IntAct/CORUM) [PMID 14681455, 22266653, 23508102, 25998713, 26886794, 31804488]; JUND (IntAct) [PMID 14681455, 22327296]; KMT2A (IntAct/CORUM) [PMID 14681455, 15199122, 23508102, 25998713, 26886794, 31804488]; KMT2B (IntAct/CORUM) [PMID 14681455, 14992727, 22266653, 23508102, 25998713, 26886794 and 1 more]; KMT2D (CORUM) [PMID 23508102]; OGT (CORUM) [PMID 23508102]; POLR2B (CORUM) [PMID 14992727]; PSIP1 (CORUM) [PMID 23508102]; RBBP5 (IntAct/CORUM) [PMID 14681455, 14992727, 15199122, 22266653, 23508102, 25998713 and 2 more]; SERPIND1 (CORUM) [PMID 15199122]; WDR5 (IntAct/CORUM) [PMID 14681455, 14992727, 15199122, 22266653, 23508102, 25998713 and 2 more].